# positive regulation of apoptotic process involved in morphogenesis

Organism: Drosophila melanogaster
Source: Gene Ontology annotations
Aspect: biological process
Evidence codes: IGI genetic interaction; IMP mutant phenotype

Any process that activates or increases the frequency, rate or extent of apoptotic process involved in morphogenesis.

Genes annotated directly (2):
- Abd-B (Abdominal B): involved in, IMP PMID:12202035
- Dfd (Deformed): involved in, IGI with Diap1 PMID:12202035; IMP PMID:12202035

Identifier: GO:1902339
Synonyms: up regulation of apoptotic process involved in morphogenesis; up-regulation of apoptotic process involved in morphogenesis; upregulation of apoptotic process involved in morphogenesis
Parent terms: is a positive regulation of apoptotic process involved in development
Regulates: positively regulates apoptotic process involved in morphogenesis
